Groundnut rosette virus MC1: curated Gene Ontology annotations
Source: UniProt-GOA
Evidence codes: EXP inferred from experiment

host cell cytoplasm (cellular component, GO:0030430)
- ORF3 (Long-distance movement protein): located in, EXP PMID:12584328
